GO term: uracil binding
Species: Drosophila melanogaster
Database: Gene Ontology annotations
Description: Binding to uracil.
Identifier: GO:0002058
Parent terms: is a pyrimidine nucleobase binding
Aspect: molecular function
Evidence codes: IBA biological aspect of ancestor

Genes annotated directly (1):
- su(r) (suppressor of rudimentary): enables, IBA
